# Hyperammonemia

Organism: Rattus norvegicus
Source: Rat Genome Database disease ontology annotations
Evidence codes: IEP expression pattern; ISO sequence orthology

Elevated level of AMMONIA in the blood. It is a sign of defective CATABOLISM of AMINO ACIDS or ammonia to UREA.

Genes annotated directly (32):
- Shank3 (SH3 and multiple ankyrin repeat domains 3): ISO from ClinVar PMID:32581362
- Pc (pyruvate carboxylase): ISO from ClinVar PMID:12112657
- Tlr5 (toll-like receptor 5): ISO from CTD PMID:30508503
- Cps1 (carbamoyl-phosphate synthase 1): ISO from CTD PMID:17310273; ISO from ClinVar PMID:21120950
- Galt (galactose-1-phosphate uridylyltransferase): ISO from ClinVar PMID:10070616
- Nags (N-acetylglutamate synthase): ISO from CTD PMID:12594532; ISO from ClinVar PMID:12594532
- Pgap2 (post-GPI attachment to proteins 2): ISO from ClinVar PMID:25741868
- Pnpo (pyridoxamine 5'-phosphate oxidase): ISO from ClinVar PMID:28492532
- Hsd17b10 (hydroxysteroid (17-beta) dehydrogenase 10): ISO from ClinVar PMID:25741868
- Mpo (myeloperoxidase): ISO from ClinVar PMID:15108282
- Ivd (isovaleryl-CoA dehydrogenase): ISO from ClinVar PMID:25741868
- Tyms (thymidylate synthetase): ISO from CTD PMID:20714149
- Asl (argininosuccinate lyase): ISO from ClinVar PMID:17326097
- Ppp2r5d (protein phosphatase 2, regulatory subunit B', delta): ISO from ClinVar PMID:25741868
- Glud1 (glutamate dehydrogenase 1): ISO from CTD PMID:9571255
- Mmut (methylmalonyl-CoA mutase): ISO from ClinVar PMID:15643616
- Slc25a15 (solute carrier family 25 member 15): ISO PMID:10369256; ISO PMID:10805333
- Otc (ornithine transcarbamylase): ISO from CTD PMID:10227223; ISO PMID:11793468; ISO PMID:8956038
- Kcnq2 (potassium voltage-gated channel subfamily Q member 2): ISO from ClinVar PMID:12742592
- Tbl1xr1 (TBL1X/Y related 1): ISO from ClinVar PMID:26769062
- Hlcs (holocarboxylase synthetase): ISO from ClinVar PMID:25741868
- Huwe1 (HECT, UBA and WWE domain containing E3 ubiquitin protein ligase 1): ISO from ClinVar PMID:25741868
- Tango2 (transport and golgi organization 2 homolog): ISO from ClinVar PMID:25741868
- Nbas (NBAS subunit of NRZ tethering complex): ISO from ClinVar PMID:25741868
- Ca5a (carbonic anhydrase 5A): ISO from ClinVar PMID:25741868
- Cftr (CF transmembrane conductance regulator): ISO from ClinVar PMID:12007216
- Ass1 (argininosuccinate synthase 1): IEP PMID:10353334; ISO from ClinVar PMID:12815590
- Prkcq (protein kinase C, theta): IEP PMID:15606904
- Pccb (propionyl-CoA carboxylase subunit beta): ISO from ClinVar PMID:25741868
- Cc2d2a (coiled-coil and C2 domain containing 2A): ISO from ClinVar PMID:25741868
- Hmgcs2 (3-hydroxy-3-methylglutaryl-CoA synthase 2): ISO from ClinVar PMID:25741868
- Gys2 (glycogen synthase 2): ISO from ClinVar PMID:16199547

Genes annotated directly: ISO from ClinVar (4):
- Nckap1 (NCK-associated protein 1)
- Prr12 (proline rich 12)
- Pura (purine rich element binding protein A)
- Slc9a1 (solute carrier family 9 member A1)

Further genes annotated to more specific terms (5):
Igfbp3, Phka1, Rnf167, Slc22a5, Zbtb18

Identifier: DOID:9008972
Parent terms: is a Pathologic Processes
Child terms with annotated genes: ornithine translocase deficiency (1); systemic primary carnitine deficiency disease (3); CARBONIC ANHYDRASE VA DEFICIENCY, HYPERAMMONEMIA DUE TO (2); ornithine carbamoyltransferase deficiency (3)
